Organism: Homo sapiens
Source: miEAA, GO Annotations indirect mature

microRNAs (321):
hsa-miR-6502-3p hsa-miR-29b-3p hsa-miR-6817-3p hsa-miR-150-5p hsa-miR-6879-3p hsa-miR-3187-5p hsa-miR-30b-3p hsa-miR-548ah-5p hsa-miR-1273h-5p hsa-miR-4306 hsa-miR-1278 hsa-miR-4272 hsa-miR-6799-5p hsa-miR-18a-5p hsa-miR-8085 hsa-let-7f-2-3p hsa-miR-6825-5p hsa-miR-8067 hsa-miR-522-3p hsa-miR-500a-3p hsa-miR-340-5p hsa-miR-92a-1-5p hsa-miR-5193 hsa-miR-4514 hsa-miR-552-3p
hsa-miR-5682 hsa-miR-185-5p hsa-miR-4644 hsa-miR-1264 hsa-miR-92a-2-5p hsa-miR-7850-5p hsa-miR-6749-3p hsa-miR-1270 hsa-miR-324-5p hsa-miR-6516-5p hsa-miR-24-3p hsa-miR-4683 hsa-miR-4692 hsa-miR-1247-3p hsa-miR-4635 hsa-miR-4725-3p hsa-miR-208b-3p hsa-miR-1255b-5p hsa-miR-4433b-3p hsa-miR-4325 hsa-let-7a-3p hsa-miR-1324 hsa-miR-6882-5p hsa-miR-4516 hsa-miR-30d-5p
hsa-miR-202-3p hsa-miR-4728-5p hsa-miR-4307 hsa-miR-25-3p hsa-miR-6500-3p hsa-miR-26a-1-3p hsa-miR-3617-5p hsa-miR-518c-3p hsa-miR-183-5p hsa-miR-6849-3p hsa-miR-2113 hsa-miR-4776-3p hsa-miR-935 hsa-miR-106b-5p hsa-miR-4786-5p hsa-miR-4470 hsa-miR-5196-3p hsa-miR-6859-5p hsa-miR-541-3p hsa-miR-6505-5p hsa-miR-6508-5p hsa-miR-3117-5p hsa-miR-6130 hsa-miR-95-5p hsa-miR-4465
hsa-miR-622 hsa-miR-1225-3p hsa-miR-30c-5p hsa-miR-30e-5p hsa-miR-571 hsa-miR-124-3p hsa-miR-561-3p hsa-miR-944 hsa-miR-218-5p hsa-miR-98-3p hsa-miR-127-5p hsa-miR-5189-5p hsa-miR-661 hsa-miR-1296-3p hsa-miR-1233-5p hsa-miR-939-3p hsa-miR-4510 hsa-miR-200c-5p hsa-miR-766-3p hsa-miR-2110 hsa-miR-6803-5p hsa-miR-6865-3p hsa-miR-6883-5p hsa-miR-1972 hsa-miR-6797-5p
hsa-miR-4789-5p hsa-miR-550a-3p hsa-miR-505-5p hsa-miR-6808-3p hsa-miR-1185-1-3p hsa-miR-27a-3p hsa-miR-526b-5p hsa-miR-6780a-5p hsa-miR-150-3p hsa-miR-3190-5p hsa-miR-6871-3p hsa-miR-1228-5p hsa-miR-610 hsa-miR-4694-3p hsa-miR-3529-3p hsa-miR-5587-3p hsa-miR-376c-3p hsa-miR-4286 hsa-miR-208a-3p hsa-miR-1228-3p hsa-miR-5693 hsa-miR-3658 hsa-miR-223-3p hsa-let-7f-1-3p hsa-miR-1255a
hsa-miR-4434 hsa-miR-483-3p hsa-miR-526b-3p hsa-miR-6504-3p hsa-miR-4504 hsa-miR-4266 hsa-miR-7843-3p hsa-let-7b-3p hsa-miR-758-3p hsa-miR-4795-5p hsa-miR-4729 hsa-miR-638 hsa-miR-375-3p hsa-miR-4269 hsa-miR-937-5p hsa-miR-3609 hsa-miR-192-3p hsa-miR-222-3p hsa-miR-3934-5p hsa-miR-4537 hsa-miR-10b-5p hsa-miR-106a-5p hsa-miR-4276 hsa-miR-6785-5p hsa-miR-6756-5p
hsa-miR-6888-5p hsa-miR-1322 hsa-miR-548s hsa-miR-767-5p hsa-miR-17-5p hsa-miR-200a-3p hsa-miR-92b-3p hsa-miR-7110-5p hsa-miR-499a-5p hsa-miR-93-5p hsa-miR-410-3p hsa-miR-663a hsa-miR-3689a-3p hsa-miR-1207-5p hsa-miR-7151-3p hsa-miR-20b-5p hsa-miR-6729-5p hsa-miR-496 hsa-miR-4797-5p hsa-miR-6074 hsa-miR-26b-5p hsa-miR-485-5p hsa-miR-5680 hsa-miR-5580-3p hsa-miR-6126
hsa-miR-151a-5p hsa-miR-205-3p hsa-miR-6720-5p hsa-miR-145-5p hsa-miR-6752-5p hsa-miR-6751-5p hsa-miR-1297 hsa-miR-6133 hsa-miR-3125 hsa-miR-125b-5p hsa-miR-6835-5p hsa-miR-552-5p hsa-miR-3692-3p hsa-miR-125b-1-3p hsa-miR-425-5p hsa-miR-28-3p hsa-miR-651-3p hsa-miR-5702 hsa-miR-4433a-3p hsa-miR-339-5p hsa-miR-4650-5p hsa-miR-30b-5p hsa-miR-15a-5p hsa-miR-1185-2-3p hsa-miR-1285-3p
hsa-miR-8071 hsa-miR-4531 hsa-miR-6780b-5p hsa-miR-3165 hsa-miR-381-3p hsa-miR-335-5p hsa-miR-6864-5p hsa-miR-3662 hsa-miR-4282 hsa-miR-4486 hsa-miR-3929 hsa-miR-6779-5p hsa-miR-6872-3p hsa-miR-579-3p hsa-miR-6758-3p hsa-miR-4651 hsa-miR-194-3p hsa-miR-504-5p hsa-miR-377-3p hsa-miR-30a-5p hsa-miR-3620-3p hsa-miR-6873-3p hsa-miR-590-3p hsa-miR-7110-3p hsa-miR-214-5p
hsa-miR-6731-5p hsa-miR-5003-5p hsa-miR-3145-5p hsa-miR-29c-3p hsa-miR-19b-3p hsa-miR-4763-3p hsa-miR-664b-3p hsa-miR-3065-5p hsa-miR-484 hsa-miR-6499-3p hsa-miR-92a-3p hsa-miR-4736 hsa-miR-4271 hsa-miR-1233-3p hsa-miR-34a-5p hsa-miR-3200-3p hsa-miR-335-3p hsa-miR-4649-5p hsa-miR-4682 hsa-miR-26a-5p hsa-miR-7150 hsa-miR-125a-5p hsa-miR-3614-5p hsa-miR-4697-3p hsa-miR-6715b-5p
hsa-miR-6722-3p hsa-miR-4711-3p hsa-miR-556-5p hsa-miR-1305 hsa-miR-1909-3p hsa-miR-1252-5p hsa-miR-608 hsa-miR-300 hsa-miR-3689b-3p hsa-miR-3926 hsa-miR-432-5p hsa-miR-28-5p hsa-miR-6766-5p hsa-miR-605-5p hsa-miR-20a-5p hsa-miR-6860 hsa-miR-513b-3p hsa-miR-508-5p hsa-miR-641 hsa-miR-3916 hsa-miR-330-3p hsa-miR-491-5p hsa-miR-143-3p hsa-miR-29a-3p hsa-miR-6778-5p
hsa-miR-519d-3p hsa-miR-7106-5p hsa-miR-6807-5p hsa-miR-548at-5p hsa-miR-367-3p hsa-miR-5703 hsa-miR-660-3p hsa-miR-149-3p hsa-miR-214-3p hsa-miR-6129 hsa-miR-615-3p hsa-miR-221-3p hsa-miR-5192 hsa-miR-8055 hsa-miR-5197-5p hsa-miR-503-5p hsa-miR-32-5p hsa-miR-454-3p hsa-miR-4793-3p hsa-miR-16-5p hsa-miR-654-5p hsa-miR-542-3p hsa-miR-620 hsa-miR-612 hsa-miR-2052
hsa-miR-4742-5p hsa-miR-6512-3p hsa-miR-155-3p hsa-miR-18b-5p hsa-miR-6760-5p hsa-miR-5696 hsa-miR-6089 hsa-miR-656-3p hsa-miR-7703 hsa-miR-3606-5p hsa-miR-363-3p hsa-miR-6880-5p hsa-miR-4666a-3p hsa-miR-224-3p hsa-miR-5010-3p hsa-miR-3689c hsa-miR-19a-3p hsa-miR-6127 hsa-miR-1249-5p hsa-miR-6842-5p hsa-miR-6134

microRNA set: cellular response to actinomycin D (GO:0072717)
